# mmu-miR-181b-5p (part 1 of 2)

Organism: Mus musculus
Source: DIANA-TarBase v9

Targets supported by HITS-CLIP (4035):
Gorasp1, Pdpr, Lgals3bp, Zfp652, Lcor, Cald1, Exoc2, Sec16a, Herc2, Ppp1r12a, Psmd2, Zbtb4, Rmp24, Pla2g15, Cerk, Cr1l, Stx3, Zfp729b, Tmem127, Gbp9, Slain1, Plscr1, Tmem87a, Casd1, Hmbox1,
Zc3h6, Atp8b2, Rbm38, Ccnl2, Slc45a4, Bkgd, Rnft1, Zmat3, Ints14, Skp2, Rnf187, Plcxd1, Rab1a, Myo10, Tex2, Utp18, Cd2bp2, Psmd9, Stat6, Dusp10, Cnot10, Creld2, Cers2, Igsf9b, Sertad1,
Mbtps1, Rubcn, Wac, Dnaja2, Mthfd1l, Kat6b, Ywhag, Arhgap4, Tnpo1, Ptn, Akt3, Etfdh, Calcrl, Plekhm1, Ksr1, Oat, Cdc50a, Rnf216, Herc4, Gls, Rsf1, Zfp119a, Cisd2, Acer2, Ubac1,
Ncapd2, Ube2z, Gpm6b, Scoc, Cpox, Usp40, Spred1, Aldh3a2, Nedd9, Snx30, Syngr2, Daam1, Tns3, Med13, Dhx9, Plrg1, Secisbp2l, Slc38a2, Chst1, Huwe1, Trim56, Capza1, Rnpep, Zfp772, Ralgps1,
Tiparp, Crybg3, Abcc3, Klhdc1, Clk2, Med12l, Madd, Gnai1, Rcor1, Zfp54, Ctsb, Them4, Tspan3, Setd7, Cdo1, Snx27, Neu3, Plekha2, Sec14l1, Clcn3, Emc7, Asf1b, H2-Ab1, Jak2, Mdm4,
Hsbp1, Robo2, Insig2, Snrnp200, Magi1, Prkra, Rbl1, Drg1, Chmp2a, Rab14, Fcgr1, Pafah1b1, Eps15, Sla, Mynn, Psmb1, Sipa1l3, Ppp1r15b, Zfp626, Klhl18, Usp9x, Add3, Nucks1, Tmem168, Hinfp,
Wdr4, Zfp874b, Fgf2, Abcb7, Abhd17b, Slc40a1, Lrp1, Gm45871, Blmh, Stard4, Deaf1, Tgoln1, Senp7, Ino80, Cxcr4, Nsd3, Arid2, Fli1, Commd8, Btla, Zfp958, Gorab, Pold3, Ap1m1, Immt,
Ubl3, Gldc, Rhoq, Ddx39b, Adam9, Slc37a2, Ncald, Nmt2, Esrra, Sirpa, Ltb, Kcna6, Pigt, Sft2d2, Proser1, Laptm4a, Arl3, Mlycd, Ammecr1, Tmcc1, Dyrk1a, Setx, Plk4, Ehhadh, Eif3f,
Clk1, Ubfd1, Slc30a5, Golga2, Cbx7, Mcoln1, St13, Nrip1, Sema4g, Gucy1a1, Bltp3a, Glg1, Gpr137, Rufy3, B4galt1, Olfm1, Phc2, Dync1i2, Iars1, Brms1l, Nfkb2, Arhgap12, Tbc1d5, Cbx8, Cyp2j5,
Rif1, Atp11a, Slc49a4, Sri, Nbeal1, B4galt5, Babam1, Bub1b, Stx6, Csnk1a1, Alas1, Ikzf4, Pwwp2a, Trim36, Pon2, Ccpg1, Mtmr2, Selenof, Rnf169, Coq8a, Cutal, Bach2, Nob1, Cep170, Ccn4,
Tpp1, Vapb, Tnr, F5, Rragc, Agtpbp1, Arhgap29, Fbxo33, Marchf7, Tnip1, Metap2, Limd1, Spcs2, Zfp568, Virma, Srgn, Spast, Scamp1, Ap2b1, Rbbp6, Kcnk10, Cyld, Nhp2, Rnase4, Tbc1d2b,
Phf3, Lrig1, Ncapg2, Ddx54, Ehd4, G3bp1, Tdrd7, Ddx39a, Nbr1, Tex10, Elk3, Tsc22d2, Cd74, Zfp281, Rbm18, Tasp1, Ndufb8, Vps26a, Mtus1, Kcnk5, Dctn4, Arpc1b, Vrk3, Slc10a7, Cstf1,
Mcl1, Kremen1, Ints12, Nop56, Slc39a13, Dhx36, Ptprz1, Fkbp8, Flnb, Ankrd10, Tmem94, Eef1d, Rbm43, Sc5d, Macf1, Phtf2, Trak1, Ubp1, Gfi1, Jmjd1c, Zbp1, Eif4ebp2, Zfp760, G3bp2, Hivep3,
Cep43, Mmut, Frmd8, Smc3, Gtf3c3, Chpt1, Fbxl20, Rnf185, Samhd1, Kcnk13, Pdcd4, Naa40, Arl5b, Srd5a3, Lbr, Khsrp, Taf4, Agrn, Gpt2, Hprt1, Tnpo2, Dnttip2, Tti2, Elp5, Kcnk6,
Ascc3, Metrnl, 5730455P16Rik, Oxsr1, Stk4, Rps3, Peg3, Fnip1, Slmap, Def6, Ppp1r2, Itk, Copg2, Ptk2b, Acp2, Anxa7, Sart1, Afg2a, Agfg1, Asf1a, Entpd6, Hycc2, Ankrd17, Arhgap18, Ddx55,
Fam91a1, Ormdl3, Tep1, Zfp106, Gabpa, Rasa2, Ahsa1, Zfp46, Eapp, Foxo3, Azi2, Plac8, Stt3b, Hnrnpd, Dexi, Slc71a2, Bcat2, Rrn3, Edrf1, Rigi, Kif21a, Snapin, Papola, Ces1f, Lrp8,
Arcn1, Arhgap9, Xaf1, Rnasel, Samd8, Dmac2, Mlec, Pdcd6, Pnisr, Brd3, Tmem164, Fam117b, Ipp, Sbno1, Hsd17b10, Cbfa2t3, Iffo2, Abcg1, Foxo1, Stard3nl, Tmem115, Ric1, P4ha1, Bcl11b, Mark2,
Cstf2, Uvrag, Pgrmc1, Cdkn1b, Emsy, Aox3, Ddx11, Traf3, Actr8, Uba1, Rnf111, Parg, Lcp2, Cenpq, Inpp4a, Ndufs6, Rap1b, Cast, Cep57, Cpsf4, Zfp867, Nsdhl, Cbl, Atosa, Pja1,
Psmd12, Rab11b, Zc3h12d, Capn1, Rbms1, Incenp, Erap1, Ccni, Dcaf13, Ago2, Psme1, Ssr3, Asb7, Limk2, Setd5, Pop4, Kmt5b, Mapk8, Cxcl12, Mbnl2, Trim28, Hnrnph1, Usp34, Srsf10, Dhx15,
Zfp526, Yod1, Ppp2r3c, Sqor, Mta2, Ly6a, Nup188, Rdx, Qser1, Dpyd, Hnrnpa0, Zwilch, Zfp280b, Iqcb1, Tmem123, Zfp871, Cdk12, Vegfb, Zfp961, Eral1, Mre11a, Pikfyve, Mapt, Gm12258, Hspa9,
Ss18l1, Prkd2, Chuk, Cox6b1, Zfp775, Bltp3b, Gpkow, Ado, Il21r, Sh3rf1, Zfp629, Atf1, Phlpp2, Nif3l1, Ahnak, Slc39a10, Cdk17, Ccl3, Ntm, Dr1, Plekha6, Sdhaf4, Cpne6, Mau2, Api5,
Foxa3, Pdzd8, Robo1, Dbf4, Max, Pcdh7, Kdm5a, Vat1, Rbm47, Rlf, Rdh7, Smad2, Casc3, Nr3c1, Pts, Cdc16, Grik1, Tlr4, Bri3bp, Cpt1a, Enah, Cyp1a2, Cul4b, F2, Yars1,
Arfgap1, Adprm, Capn7, Zfp809, Baz2a, Adh5, Ldlr, Lin54, Ccser2, Fgfr3, Adamts3, Wdr1, Ap4e1, Slc27a5, B3gnt2, Insig1, Cdk18, Hnrnpr, Sp1, Ube2r2, Pros1, Chm, Fbxo21, Tgfbi, Aco2,
Erbin, Bbs9, Nde1, Hsp90b1, Hpgd, Psmd11, Itprid2, Peli1, Ptpn6, Ifnar1, Mtdh, Atf2, Ep400, Bag6, Syf2, Dgkh, Adam22, Tbc1d22a, Orc5, Smcr8, Spry2, Sucla2, Dgkq, Eif2a, Cenpt,
Pcbp1, Ccna2, Hadha, Ubap2l, Hivep2, Zfp146, Nr6a1, Bmal1, Mindy2, Tnfaip1, Ero1b, Zfp866, Wdr33, Ackr1, Kcnn4, Slc23a2, Cept1, Tle4, Arpc3, Swi5, Arhgap45, Atp5f1c, Rictor, Cd3e, Tbl3,
Rgl2, Rchy1, Ubn2, Gm8369, Frs2, Brd9, Zfp992, Gtf2h1, Ikzf5, Leng8, Gtf2a2, Esd, Slx4, Zfp473, Dync1li2, Nktr, Exosc10, Zfp932, Fas, Prcp, Slc10a1, Wls, Kmo, Sec23a, Farsb,
Map7d2, Dusp16, Il12rb2, Ddx24, Nfkbiz, P2ry10b, Vta1, Zfp91, Aldh1a1, Wdr36, Ubr7, Pias1, Yrdc, Syncrip, Wdr82, Tnfsf8, Cdk5r1, Jmjd8, Agpat1, Optn, Ctnnd1, Clec14a, Apc, Sec24d, Mxd1,
Fcho1, Atf4, Copb2, Esyt2, Efemp2, Arih1, Fasn, Serbp1, Ndrg2, Ssb, Gtf2ird1, Anxa6, Wdr26, Pik3c2a, Tnip3, Fgf14, Psen2, Ppp4r2, Osbpl9, Sgpp1, Smu1, Zmat5, Zfp984, Ythdc2, Zfp462,
Ralgps2, Kpna1, Ash1l, Canx, Nfkbia, Klhl6, Rnf145, Angel2, Frmd6, Mob1b, Ddx17, Khdc4, Phf10, Arrdc3, Rbm33, Smarca4, Fip1l1, Isca2, Acox1, 0610030E20Rik, Xylt1, Peak1, Hnrnpk, Map2k6, Rnf217,
Mafg, Idh1, Arl14ep, Mybl1, Septin10, Samtor, Fbn1, Ippk, Tmx3, Zfp207, Rock1, Cad, Usp15, Bcl7b, Lap3, Arpc4, Fut4, Hmmr, Snx14, Pggt1b, B4galt4, Cep76, Inpp5k, Akna, Akap9,
Ptch1, Scamp2, Rabgap1, Katna1, Dcx, Wdr48, Ube2f, Prr11, Uba2, Psmd4, Prdx4, Ubqln4, Bpnt2, Plek, Etf1, Ubr3, Pkm, Bltp2, Kdm7a, Gcc2, Dcun1d5, Soat1, Rsbn1, Birc6, Zbtb10,
Pitpna, Retreg2, Igbp1, Tbpl1, Ist1, Pik3cd, Nipbl, Cdk7, Tmem128, Itpkb, Met, Nek7, Faf2, Arid3a, Extl3, Riok3, F13b, Gnai3, Zfp971, Acat1, Rint1, Atp7a, Sh2b1, Chd4, Rap1gds1,
Epha7, Slc25a25, Rnf4, Senp5, Cd83, Trp53inp2, Smad3, Mapre1, Fbxo3, Pcm1, Slc25a1, Ech1, Ap2a2, Map3k14, Clcc1, Cldn4, Dhrs11, Slc4a10, Tomm20, Glyr1, Arfgef2, Trpm7, Psmb2, Blcap, Fbxl5,
Snx18, Chsy3, Prkd3, Tprg1l, Arhgef11, Fam135a, Klf6, Tle1, Nck1, Tnks, B230219D22Rik, Sertad2, Lrrc8a, Lonp1, Med7, Rbm22, Zkscan3, Polr1a, Csnk1g1, Srp68, G6pd2, Elp2, Supt4a, Zfp354c, Zbtb35,
Arf2, Apobec3, Ddx1, Msh6, Ppil4, Paics, Ptcd1, Fbxo30, Aff4, Ahr, Il1a, Trip12, Kctd3, Zfyve26, Cdc42bpa, Gbp7, Npepps, Cd47, Gys1, Jund, Fzd7, Kat2b, Ercc1, Reep1, Gfra1,
Igfbp2, Dock7, Ccng1, Rab27a, Rnf20, Tra2b, Topors, Nptn, Abcb4, Ubxn1, Nxt1, Hells, Fam107b, Ugt2b1, Cox10, Ric8a, Dennd6a, App, Arfgef1, Zfp53, Neb, Septin6, Ctsc, Zfp458, Fam168a,
Gpihbp1, Sorbs3, Ufc1, AU041133, Man2a1, Cry2, Btg1, Zfp236, Bcl2l1, Nacc1, Srebf2, Dgcr2, Runx1, Ptpn22, Dusp4, Cdh2, Edc4, Tmem50b, Mt2, Map3k5, Kpna3, Igf1, Tnf, Avl9, Ankrd11,
Itga6, Tsc22d3, Sf3b3, Prr14l, Slc5a3, Tmem208, Pgm2, Vamp8, Gata3, Gm7072, Ces3a, Rras2, Rtel1, Pfkp, Setd1a, Eif3i, Arhgef7, Epb41l2, Top2a, Atpaf1, Fn1, Lonp2, Spp1, Hipk3, Aldh1l1,
Prrg1, Hcfc1, Galnt12, Ldah, Herc6, Nhlrc3, Mtf1, Klhdc7a, Ccdc137, Ip6k1, Zfp937, Iqgap1, Rab24, Bcl2l11, Psap, Maf1, Ppp2r5e, Septin8, Apoh, Ghitm, Mfn1, Ccp110, Pom121, Zmiz1, Arfgef3,
Eif1ax, Cyp3a25, Cacna1e, Klhl9, Ywhae, Unc80, Epas1, Acaa1b, Cdkn2d, Trim37, Hsd3b7, Tmem135, Dpf2, Lmbr1l, Gpm6a, Adgrl4, Srgap3, Mysm1, Tpi1, Lmbrd1, Palb2, Gstm4, Cc2d1b, Prepl, Ralgapa1,
Lpl, Psme2b, Paqr4, Slc39a14, Pdcl3, Nfat5, Ppil2, Marchf5, Mrpl32, Fam8a1, Gatd1, Gstm2, Thumpd1, Tut4, Tango2, Mxd3, Atmin, Tgfbr3, Ginm1, Ankrd13c, Asxl1, Aaas, Tlk2, Spsb1, Narf,
Alg13, Fgfr2, Tusc3, Tuba4a, Sh3glb1, Gatad2b, Hk3, Cps1, Klhl3, Tsnax, Cdk19, Ncor1, Otud4, Spty2d1, Gramd1b, Atp5f1b, Aifm2, Kdm1a, Zfp24, Zkscan1, Slc25a20, Lysmd3, Usp12, Thrap3, Pdcd6ip,
Hdlbp, Entr1, Rab11a, Appl1, Plxnb1, Taf1d, Polr3a, Csnk1d, Ccl7, Kpna4, Gak, Tor1aip1, Cecr2, Ago3, Commd3, Trappc2b, Alpk1, Lipa, Coq8b, Map4k2, Gns, Slc25a37, Park7, Hsd17b7, Vps18,
Kti12, Trappc8, Tnfrsf11a, Sun1, Pcdhac2, Aptx, Spdl1, Gpd2, Exosc8, Tnik, Cct5, Arhgap26, Spryd4, Tmem64, Atxn7l3, Capns1, Vezt, Ms4a4c, Fubp1, Cnep1r1, Frrs1l, Tnfaip3, Polr3c, Tex264, Arl2bp,
Itgb7, Camk2n1, Adgrl1, Stt3a, Abtb2, Sppl2a, Wdr45, Xpo5, Usp25, Pex12, Minpp1, Srsf6, Sin3a, Gsdmd, Tm9sf2, Pex5, Pcx, Zfyve1, Esrrg, Lif, Map3k3, Zfp40, Prf1, Hdgf, Nfil3,
Ptpn3, Zfp820, Ikzf3, Myo6, Orc3, Septin11, Aopep, Ttyh3, Plxna1, Eif4g1, Sigirr, Adam17, Grb7, Ipo8, Setd2, Eci1, Gstcd, Shq1, Tada2a, Tmem185b, Pdxdc1, Tm9sf1, Egr1, Gk, Sh3bgrl,
Pcna, Spring1, Swt1, Rgn, Fbxw5, Zfp740, Lancl3, Ap3s2, Kat7, Snap47, Rhot1, Sdccag8, Lyn, Dcaf1, Dhx40, Igtp, Trappc11, Picalm, Ogdh, Slc41a2, Gbp3, Zfp983, Fbrs, Ranbp6, Map2k4,
Ticrr, Zfp280c, Brca1, Nop2, Yipf5, Acbd5, Rbpj, Znrf1, Mtmr9, Chst2, Hic2, Slc25a30, Gsk3b, E2f3, Zfp84, Specc1, Alkbh4, Srgap2, Psma1, Zfp810, Fsaf1, Dennd1a, Ubr5, Atp6v0d1, Kif2c,
Usp24, Klf9, Fis1, Cct4, Sec24b, Atxn3, Tmc8, Elk4, Clasp2, Zfp933, Ppp6c, Elmo1, Crebbp, Zcchc9, Elavl4, Fam120a, Chdh, Zfp385a, Heca, Klhl12, Gtf2a1, Actr1a, Fam3c, Ccdc6, Card6,
Nav3, Ergic2, Hectd1, Hsd17b11, Calm1, Calcoco1, Cmtm3, Ptpn2, Gtf3c2, Mix23, Tmem126b, Wdr55, Kdr, Metap1, Tor3a, Arid5a, Cenpf, Cnot1, Abcc2, Rest, Fnip2, Ndufv2, Zfp874a, Slc9d1, Tmem263,
Jdp2, Ddx47, Zbtb7b, Zdhhc21, Rps5, F12, Tapbp, Irak3, Ergic3, Mpeg1, Btbd8, Dnajc15, Zfp995, Mier1, Arpc5, Pik3r1, S1pr1, Utp15, Cemip2, Vma22, Apob, Hcfc2, Chordc1, Zfp11, Aldh5a1,
Rnf7, Cables2, Vamp3, Vti1b, Rab23, Ubl4a, Armc1, Rab8a, Mcfd2, Map4k3, Kif11, Lpin2, Slc35a3, Rapgef6, Tacc3, Ccny, Ppp1r16b, Thoc2, Actn4, Agpat5, Xylt2, Gtpbp1, Plekhm3, Fam199x, Pitpnb,
Elf1, Cnot6l, Ddx3x, Amdhd1, Vps33a, Zfp429, Herpud1, Ahi1, Flrt2, Tram1, Ddb1, Col18a1, Notch1, Akap7, Nt5e, Gpbp1, Mdm2, Gspt1, Nt5dc3, Usp32, Ccdc174, Rbbp4, Rab6b, Eprs1, Fbxo28,
Rptor, Epc2, Cd2ap, Rab8b, Dyrk2, Anapc1, Uroc1, Ctbp1, Cryl1, Trrap, Trim24, Naa20, Nuak2, Itsn2, Ugcg, Srpra, Zfp7, Yeats4, Shank2, Parp2, Lat, Ugt1a7c, Nck2, Ciao1, Tada3,
Gzf1, L3mbtl3, Ddx46, Slc2a3, Golga4, Endod1, Pdhb, Sod2, Zfp941, Aplp2, Abhd16a, Plod2, Hacl1, Bhlhe41, Anapc2, Erlin1, Edem1, Trim2, Upf1, Usp45, Atp1a3, Tmf1, Tanc2, Col4a1, Ltn1,
Ercc2, Opa1, Qrich1, Gpn3, Sema4a, Nfatc3, Zfp667, Pdgfb, G2e3, Nup153, Tob2, Ints6l, Rb1cc1, Pcgf6, Smc4, Polr3k, Asb3, Dock10, Fam98b, Plxnb3, Cybb, Cdc14b, Rasa1, Psmd14, Ttc39b,
Pdik1l, Habp2, Ppm1k, Dag1, Lrrc8d, Gpd1l, Zfp322a, Irf2bpl, Pprc1, Grhpr, Acvr2a, Mef2a, Adipor1, Hsd17b2, 1810030O07Rik, Lrpprc, Cdc23, Ctnna1, Cluh, Lpgat1, Map3k8, Nab1, Smim15, Pabir2, Dipk2a,
Ankrd16, Sfpq, Ccne2, Sipa1l1, Adcy1, Slain2, Camk2b, Tpm4, Dcun1d4, Tbk1, Rbm26, Ube3a, Utrn, Arap2, Plk2, Zfp276, Aup1, Eef1a1, Ppme1, Elp6, Kdm2a, Bach1, Ywhaz, Taf13, Egln1,
Chd7, Vps50, Rngtt, Cdc34b, Nbas, Ints13, Eno1, Ca8, Foxp1, Zfp1008, Resf1, Marf1, Irf2bp2, Slc22a30, Tubb5, Arhgef6, Fads2, Samm50, Jarid2, Itga3, Naa15, Cul2, Fgfr1op2, Prps2, Elovl1,
Ctcf, Vav1, Pak2, Abcf3, Chd8, 2010315B03Rik, Pds5b, H2-D1, Emb, Pmepa1, Dgcr8, Itch, Fuz, Galnt3, Cdk1, Cytip, Entpd7, Uhmk1, Nlk, Egr3, Camta2, Mrps30, Kat6a, Klf4, Zup1,
Mzt1, Lpp, Mast3, Smarca5, Fbxl18, Kif3b, Usp37, Stk39, Ptpra, Atp8b4, Ngly1, Rnf2, Mbtd1, Scamp3, Nfasc, Adcy7, Entrep3, Ppp2r5c, Matr3, Syngr3, Xrn1, Hace1, Fkbp1a, Il2rb, Trp53inp1,
Senp2, Pde7a, Fam78a, Naglu, Cops8, Coxfa4, Mcm5, Nfatc2, Prpf40a, Ccnk, Casq2, Zfp85, Fetub, Tbl1x, Rabgef1, Rcc2, Scaf11, Fuca1, Gbp8, Abcc6, Spata13, Kdsr, Sprtn, Zrsr2, Scly,
Tra2a, Zfp830, Cln3, Enc1, Zfp120, Slc35e1, Pex2, Ubash3a, Cmtr1, Trim33, Mllt3, Cyp3a13, Timm29, Cdkl3, Uxs1, Cnp, Sv2b, Arhgap15, Serpine1, Zfp655, Otud7b, Fbxl4, Dhrs7b, Reep5, Ncapd3,
Tab1, Polk, Stk10, Acvr1b, Dio2, Mfsd1, Chmp7, Rbm28, Cfh, Ctr9, Stat3, Mdc1, Sord, H6pd, Ces1c, Prkaa1, Desi2, Zfp644, Slc39a1, Stx11, Atr, Ranbp2, Gbp2, Pgm2l1, Adgre5,
Zmiz2, Prkar1b, Ubqln1, Zfp382, Sesn3, Atp2b1, Zmynd11, Mtbp, Zfp846, Zscan26, Ces1e, Jak1, Ckap5, Hipk2, Copb1, Tmed5, Uqcrfs1, Adnp2, Sell, Clasp1, Pphln1-ps1, E2f7, Prkx, Zfp638, Camk2d,
Deptor, Txnrd1, Ap1s2, Gpcpd1, Slfn8, Pik3ca, Tmem147, Fut9, Bcap29, Smc1a, Parp16, Ipo7, Abcd2, Vps51, Gca, Fbxl3, Pdia3, Aar2, Dusp11, Rassf2, Ap1b1, Utp23, Pmaip1, Piezo1, Sgsm1,
Rrp36, Ccnj, Pias2, Nsd2, Ube2b, Dnajb5, Atg13, Lyar, Cic, Vps13b, Txndc11, Mboat1, Cd44, Heatr5b, Zdhhc7, Zbtb18, Plppr4, Clec1a, Itm2b, Rabggtb, Klf3, Rbm25, Abraxas2, Ldhd, Hip1,
2310022B05Rik, Phc3, Hspa4, Rab3gap2, Wasf2, Tecpr2, Zfp386, Nsd1, Scfd1, Ndel1, Baz1b, Tln1, Ap1ar, Pafah1b2, Arih2, Thap2, Eif4a2, Gpsm1, Gclc, Katnbl1, Mindy1, Adam23, Npat, Nampt, Zfp445,
Appbp2, Coq6, Zzef1, Agpat3, Smad5, Rad54l2, Rpl4, Cyp7a1, Timm10, Ywhah, Dynll2, Epg5, Snrpb2, Sanbr, Med14, Rnf139, Tob1, Cers6, Med6, Tm9sf3, Mpzl3, Rsad2, Atrx, Cdc7, Atxn7l1,
Pja2, Foxj3, Bcas2, Krr1, Parp3, Ptpn4, Mib1, Ccnd2, Phf20, Sae1, Arrb1, Slc31a1, Klhl5, Slc22a1, Xpnpep1, Rc3h2, Cyp26b1, Chd2, Dgat1, Rpap2, Trio, Fat1, Sypl1, Cnih1, Mosmo,
Fhip2a, Cyp20a1, Ttpa, Phip, Reep3, Ms4a6b, Spsb4, Ssr2, Gnb1, Ncstn, 2310061I04Rik, Mlh3, Capza2, Cntn1, Crtc3, Baz2b, Pnn, Rmnd5b, Akap13, Elf2, Trip11, Frmd4a, Ddx6, Fcho2, Bmpr2,
Tex261, Hectd4, Caprin1, Sik2, Phf5a, Osbpl1a, Dync1h1, Ei24, Nat8f2, B3galt1, Dip2b, Sf1, Spred2, Cd28, Alb, Por, Sash3, 2900026A02Rik, Hsf2, Ly75, Pdcd11, Itgb3, Vps13a, Golgb1, Tet2,
Abi2, H2ac22, Cdc45, Cript, Astn1, Actb, Klf10, Cap1, Acap2, Zbtb7a, Flna, Evi2, Arhgap42, Gmcl1, Ptgfrn, Otud1, Ccnt1, Ankrd24, Wdr43, Rai1, Inpp4b, Mknk2, Zfr, Apip, Clec4d,
Rpl37, Usp39, Slc25a51, Trappc2l, Impa2, Slc44a2, Senp6, Cops5, Mettl9, Dusp5, Bptf, Kctd7, Lef1, Cdc40, Bsg, Phf12, Zfp738, B4galt7, Cenpc1, Dtd2, Nell1, Ccng2, Sdr9c7, Zfp260, Pfkl,
Slc36a1, Fnbp1l, Ralgapb, Hmgcs2, Dcaf17, Cpe, Cyp2d22, Morc3, Ehbp1l1, Pbrm1, Zfp217, Spint2, Git2, Atxn2l, Polr1d, Tmem87b, Vezf1, Pter, Noa1, Ube2q1, Lrp12, Fem1c, Itga7, Ccnl1, Dynlt3,
Patl1, Chsy1, Adm, Hnrnpu, Slc1a2, Dnmt1, Crebzf, Prkacb, Kpna6, Fat3, Dhx37, Ap1s3, Cog3, Gnl3l, Derl1, Zfp710, Paqr9, Wdr7, Rmnd5a, Zfp850, Lig3, Gga2, Zscan2, Arid3b, Hmgxb3,
Mtss1, Plxnc1, Eya3, Os9, Tnrc6a, Slc37a3, Stx16, Cenpe, Nufip2, Zfp799, Wdr20, Mapk6, Mrps14, Tdp2, Nadk, Mcmbp, Camsap2, Ufm1, Taok3, Bax, Fam193a, Lrch1, Twf1, Tex30, Rragb,
Mrpl50, Trim23, Unk, Cdkn1a, Tlnrd1, Nagpa, Inpp5e, Pcbp2, Ppp6r1, Usp2, Tubd1, Prkcq, Klhl28, Nup58, Lss, Zfp597, Satb2, Exosc7, Gucy1b1, Zbtb24, Tmem59, Skic2, Serinc3, Ppp2ca, Plpbp,
Dock4, Pfas, Bmpr1a, Ston1, Htt, Pan2, Slc9a6, Eif2ak4, Pacs2, Psen1, Ppm1g, Pan3, Atad2b, Atxn1l, Stx17, Gramd1c, Sema4d, Taf5, Fktn, Id2, Kdm5b, Abraxas1, Spock2, Apoa5, Prkch,
Gphn, Bcl2, Hipk1, Zfp553, Lrrc41, Eeig1, Fancg, Zfp607a, Cdk2, Aqp3, Slc12a7, Tat, Zfp367, Ets1, Echs1, Itgal, Chp1, Mertk, Tcirg1, Gosr1, Mtpn, Rrp1, Wbp1l, Stc2, Abi1,
Ssx2ip, Socs5, Egln3, Tgif1, Hk1, Abca6, Sympk, Dpys, Borcs5, Ltap1, Tle5, Brms1, Reln, Psmd3, Clcn2, Tlcd4, Zng1, Zmynd19, 2410004B18Rik, Lrrc57, Knl1, Sms, Sp4, Nrxn3, Gne,
Cpsf2, Hmgxb4, Srpk2, Brd10, Pex14, Cst3, Creb1, Gla, Pptc7, Armcx2, Lemd3, Nav2, Atp2c1, Cers4, Mmadhc, Afmid, Taf6l, Cdip1, Plg, Spry4, Atp5f1d, Zranb1, Baz1a, Oga, Rac1,
Zfp970, Cab39, Slc9b2, Zbtb38, Tes3-ps, Mybbp1a, Ttc33, Ly6e, Pdpk1, Galnt1, Atf7, Bbs10, Mtif2, Zbed6, Cyp3a11, Smarcc1, D5Ertd579e, Ptges3, Ube2s, Sema4f, Micos10, Npc1, Tnfrsf26, Tspan32, Arhgap35,
Swap70, Snx17, Ablim1, Acsl3, Ppa1, Dock8, Rabif, Sos1, Rev3l, S100pbp, Zfp300, Bms1, Csde1, Firrm, Xpo7, Lrg1, Mmp12, Zfp706, Ampd3, Mogs, Plau, Dnmt3a, Akt1, Zfp160, Slc6a6,
Ganab, Gtf2f2, Taf1, Zfp942, Rhoh, Prkaca, Tsc1, Arl8b, Nfx1, Tmx4, Smg1, Phf23, Osbpl8, Tnks2, Alcam, Skil, Prmt6, Hdgfl3, Stat5b, Lyst, Sp140, Cdc5l, Yipf1, Midn, Sgk1,
Abcd1, Serpinf2, Plagl2, Zfp748, Rbm12, Zfp516, Smco4, Smpdl3a, Zfp451, Carf, Jmy, Gprasp1, Zfp955b, Tagap, Sidt2, Sh3tc1, Mto1, Igfbp4, Il7r, Arhgef3, Tbc1d10b, Scg2, Macir, Sh3pxd2a, Glud1,
Cenpi, Bub1, Nme1, Bud13, Ostm1, Neurl3, Jpt1, Eea1, N4bp2, Lcmt1, Vps28, Polr2m, Rasa3, Asl, Flywch1, Slfn3, Zmym2, Slc25a3, H2-Q10, Dhrs1, Cnbp, Sema6a, Zfp51, Eif3a, Usf3,
Zdhhc18, Fmo5, Rapgef1, Phf2, Trnau1ap, Sec11c, Prkag2, Uba5, Akr1c18, Marchf6, Stxbp1, Gosr2, Gmps, Serpina3k, Psd4, Cd151, Zfp68, Klf13, Mgat4a, Fignl2, Zfp949, Dgkz, Recql, Gfer, Numb,
Dhcr24, Frrs1, Rack1, Cand1, Sipa1l2, Fiz1, Sdha, Bckdha, Sult1d1, Ephx2, Haao, Aurkb, Ms4a4b, Zfp52, Ints4, Acsl4, Inpp5b, N4bp2l1, Tnfrsf22, Slamf7, Dnajc3, Srgap1, Vps35, Rad9a, 1700109H08Rik,
Apobec1, Tet3, Dop1a, Parva, Atrnl1, Txnl1, Rufy2, Hemk2, Rtn4, Hook1, Spart, Tpr, Ppm1h, Hpcal4, Cd53, Clp1, E2f1, Gnl1, Cd84, Cep41, Fhip1b, Slc38a1, Ggta1, Icam1, Nlgn1,
Morf4l2, Bicdl1, Eif2s3y, Nedd4, Anxa4, Runx2, Coro2a, Ano3, Smim7, Pank3, Vps13c, Dbt, Grk6, Dlc1, Gck, Tcf4, Phf21a, Mon2, Ube3c, Leo1, Zfp518b, Hexim1, Map7d1, Syngr1, Stab1,
Susd6, Mrpl3, Srsf1, Hmgcs1, Gtf3c4, Neurl4, Gm14412, Dlgap2, Nploc4, Irf9, Pogz, Dhrs7l, Supt20, Tnrc6b, Ppip5k2, Ncor2, Cog7, Aftph, Mfap3, Per2, Lztr1, Lbp, Acly, Cep120, Pex7,
Zdhhc24, Atxn7l3b, Dusp6, Herc3, Mef2d, Pi4kb, AU022252, Sort1, Pcyox1, Eif5b, Ahctf1, Npc2, Cds2, Atp1b3, Vwa5a, Osbpl11, Zfp60, Pkd2, Ddx5, Ces2a, Naxd, Spopl, Zbed4, Als2, Dsel,
Stag2, Rab1b, Cdin1, Eef2, Pip5k1c, Mrpl19, Cyp4v3, Crot, Ppt1, Crebl2, Wdfy2, Tspan13, Clptm1l, Lmbrd2, Ralbp1, Mpp1, Kras, Nr4a3, Dnaja1, Mtrex, Cip2a, Ptbp3, Gtf2i, Lats2, Arhgap5
